Organism: Homo sapiens
Source: DisGeNET, all sources
Class: Disease or Syndrome

Score 0.1 to 0.3 (1):
LDLR

Score below 0.1, mostly text-mined (73):
PCYT1A CERNA3 GFAP VEGFA APP CASP3 MIR132 MIR195 ACTB APC APOE ARSA BDNF BNIP3 CD36 CRK MAPK14 CSF2 CTSD EDA EGR1 EPO ERBB4 F2R FOXO1
GRIN2A SERPIND1 HGF NRG1 HMGB1 HSPA4 IL6 LAMC2 LAMP2 MECP2 NGF NOTCH1 PAWR PIK3CA PIK3CB PIK3CD PIK3CG PRCP MAPK1 PLAAT4 RRAD S100A9 SLC2A1 TNF VIP
AIMP2 BECN1 CFLAR NR1I2 SQSTM1 F2RL3 KL GRAP2 ABCB6 ATG7 AHSA1 NES TRIM2 BACE1 RNF19A POLDIP2 PINK1 SLC52A2 PWAR1 TSPAN33 PWAR4 MIR181C MIR27A

Disease: Carotid artery occlusion
UMLS: C0265101
